JHH1
Homo sapiens, Harmonizome dataset CCLE Cell Line Gene CNV Profiles

cell line derived from liver (Cancer Cell Line Encyclopedia)

Set type: cell line
Association: gene-cell line associations by copy number variation of gene across cell lines
Measurement: copy number variation by microarray

High copy number (334):
DAPL1, PKP4, ZMAT5, PRSS58, CCDC148, TJP1, FAM27C, SPATA31C1, DRICH1, LY75-CD302, LY75, ZNG1E, FOXD4L3, EGFEM1P, OPRL1, TANC1, SLC26A1, ZNF549, OBI1-AS1, ZFP14, ATF6, ATXN7L3B, CNTN6, CALD1, NOTCH2NLA,
PPP2R2B, PCDH9, ACACA, EVX1, HIBADH, CDC73, LOC100507377, GABRD, DDX52, HNF1B, FGF18, SYNRG, LOC100130417, XKR6, CALML6, TMEM52, SKI, FAAP20, MORN1, SSU72, FNDC10, MIB2, ISG15, PERM1, PLEKHN1,
HES4, KLHL17, NOC2L, SAMD11, HNRNPCL2, C1GALT1C1, CUL4B, MCTS1, RBL2, CT47A4, CT47A7, CT47A6, CT47A3, CT47A2, CT47A1, CT47A9, CT47A8, CT47A10, CT47B1, CT47A11, CT47A12, CT47A5, GLUD2, ZNF890P, ATAD3A,
TMEM240, CFAP74, NADK, PRKCZ, SLC35E2B, MMP23B, YWHAEP7, BCKDHA, B3GNT8, ERICH4, DMAC2, CEACAM7, GSK3A, ERF, ZNF526, GRIK5, ZNF574, MIR4323, LOC100505622, DEDD2, POU2F2, AGAP1, LYPD4, DMRTC2, ARHGEF1,
RPS19, CD79A, RABAC1, ATP1A3, CEACAM5, MIR548F2, LAMP2, SH3BP4, CRYBB2P1, CCNL2, LOC148413, MRPL20, AURKAIP1, MXRA8, TMEM278, ANKRD65, VWA1, ATAD3C, ATAD3B, RNF223, CEACAM3, TCTN2, C1orf159, VRK2, CEACAM21,
CEACAM4, CPTP, TAS1R3, DVL1, INTS11, PUSL1, ACAP3, AGRN, SMCO2, PRAMEF10, PRAMEF4, CFAP36, PPP4R3B, MMP23A, RPS27A, MTIF2, CLHC1, PRORSD1P, MB21D2, LINC01342, MIR200B, MIR200A, MIR429, CEACAM6, SCNN1D,
GNB1, TNFRSF18, TTLL10, B3GALT6, SDF4, TNFRSF4, MIR217, MIR216A, EFEMP1, CCDC85A, PNPT1, PDLIM2, SORBS3, EGR3, C8orf58, BIN3-IT1, BIN3, CCAR2, PCAT19, TNFRSF10A, TNFRSF10B, BMPR2, RHOBTB2, PEBP4, MIR216B,
SFTPC, LGI3, REEP4, C1QTNF12, BMP1, UBE2J2, TNFRSF10D, LOC286059, TNFRSF10C, LOC254896, PHYHIP, MIR320A, POLR3D, PIWIL2, HR, NUDT18, SLC39A14, MYNN, TERC, ACTRT3, SPATA31A3, FAM74A3, XPO7, FHIP2B, PIK3CA,
NPM2, FGF17, APOD, SGCZ, IMMP2L, DMTN, ZSCAN5B, GALP, ZNF444, DNAJC15, CPNE4, GCM2, SYCP2L, ZNF787, PPP3CC, ZSCAN5A, ELOVL2-AS1, ELOVL2, SMIM13, ERVFRD-1, TMEM170B, ADTRP, CCDC125, TAF9, RAD17,
TARP, NEDD9, PRAMEF2, SLC13A3, TP53RK, SLC2A10, MARVELD2, TOMM5, DPP10, NDUFB2-AS1, NDUFB2, ADCK2, DENND2A, KDM7A-DT, MKRN1, RAB19, SLC37A3, MYADML, LOC100132352, ZNF658, EXOSC3, FRMPD1, KDM7A, ZBTB5, EBLN3P,
FAM74A1, TSLIG3A, DPY30, DUSP14, TRMT10B, PEF1, COL16A1, LDC1P, GRHPR, NLRC4, YIPF4, SLC30A6, MIR4765, TADA2A, LOC100271832, PARP12, MIR3616, ZCCHC7, YAP1, SERINC2, SPAST, C17orf78, ZCCHC17, LINC01226, TINAGL1,
HCRTR1, RASGRP3, TTC27, MIR4254, MIR2909, AATF, SLC35E2A, CDK11B, CDK11A, FABP3, FBXO10, POLR1E, SPATA31A1, KPNA6, ADGRB2, LINC00486, PGM5P2, ERBB4, CHRNA6, TMEM39B, ZNG1F, FOXD4L6, EPHA1-AS1, LOC440896, KHDRBS1,
MPV17L2, RAB3A, IFI30, PIK3R2, SPOCD1, PDE4C, MECOM, MAST3, KIAA1217, LOC729966, TCAF1, JUND, IQCN, MIR3188, ANKRD20A4P, LOC100131496, CTAGE6, REX1BD, CTAGE15, CRLF1, LSM4, PTP4A2, CCDC158, UBA52, FKBP8,
LTBP1, SHROOM3, TCAF2, MIR3189, LRRC25, SSBP4, ISYNA1, MIR558, KXD1

Low copy number (385):
PPFIBP1, DUBR, SLC1A1, MTSS1, LINS1, ALDH1A3, ASB7, TM2D3, SPATA41, TARS3, OR4F15, OR4F6, MIR4648, BRAT1, LFNG, OR4F13P, AMZ1, FOCAD, PREP, PAPOLB, RADIL, SHD, TMIGD2, FSD1, MPND,
MIR4656, AP5Z1, EBI3, ANKRD24, STAP2, CREB3L3, SIRT6, SH3GL1, OSBPL5, MIR4746, LOC100507472, CHST12, SRPX, GSTM2, GNA12, LINC00928, HDDC3, WDR93, TICRR, PEX11A, MESP1, PLIN1, FURIN, MAN2A2, FES,
UNC45A, CRTC3, RCCD1, PRC1-AS1, PRC1, GABARAPL3, TTYH3, ZNF774, C15orf32, MIR5094, ARPIN, NGRN, ARPIN-AP3S2, AP3S2, CIB1, TTLL13, IDH2, TTC23, DNM1P46, YJU2, SELENOS, SNRPA1, CHAF1A, LYSMD4, MEF2A,
CERS3, FOXK1, ZSCAN2, NMB, WDR73, SEC11A, SCAND2P, LINC00933, ALPK3, UBE2Q2P1, MRM2, NUDT1, NEK11, ELFN1, INTS1, PSMG3, TFAMP1, PSMG3-AS1, TMEM184A, MAFK, ZFPM2, LDLRAD3, HDGFL3, TM6SF1, BNC1,
LMTK2, GLDC, KIF7, MIR9-3HG, RHCG, MIR9-3, ASB9P1, LOC100507217, MIR3175, ST8SIA2, FAM174B, GDPGP1, SEMA4B, ZNF710, SV2B, LRRC28, EFNA1, RLBP1, ABHD2, FANCI, POLG, ZNF826P, ZNF737, PHF8, MAP2K2,
HDGFL2, HLA-DRB1, UNCX, MIR7-2, AEN, MIR1179, MIR3529, SNX8, MICALL2, MIR4655, TBXA2R, CACTIN-AS1, GIPC3, CACTIN, MIR637, DAPK3, PIP5K1C, TJP3, DOHH, MATK, RAX2, APBA3, MRPL54, NMRK2, MFSD12,
HMG20B, TEKTIP1, LINC00869, GNA15, S1PR4, NCLN, CHSY1, MESP2, ANPEP, BLM, IQGAP1, CHD2, TLE6, LINC00924, DPM3, SLC50A1, DORIP1, AGBL1-AS1, KLHL28, LETR1, VPS33B, SMIM24, PDE8A, LRRK1, LINC00052,
NTRK3-AS1, MRPL46, MRPS11, DET1, RAF1, MIR1469, NR2F2, ZFAND2A, CELF5, MIR339, CYP2W1, SYK, FOXL3-OT1, LOC442497, EFL1P1, ISG20, DNM1P41, GOLGA6L5P, FZR1, ZFR2, ATCAY, MIR548AP, PGPEP1L, KLHL4, MIR1227,
PLEKHJ1, SYNM, MIR4321, AMH, TLE5, LOC100506207, LMNB2, TIMM13, SPPL2B, LSM7, LINGO3, JSRP1, OAZ1, PEAK3, MIR1276, KLHL25, RGMA, LINC00930, ZNF555, ZNF556, ZNF554, ZNF77, ZNF57, ZBTB7A, SLC39A3,
SGTA, DIRAS1, GADD45B, IQCE, FLJ44511, PDGFA, COX19, MFGE8, SRRM3, FAM20C, EEF2, SNORD37, ARRDC4, SH3GL3, MIR548AN, SF3A2, THOP1, TMPRSS9, PIAS4, MIR4714, SPATA8, UBXN6, DNAAF5, GPR146, PRKAR1B,
IZUMO4, HAPLN3, EFNA2, FAM174C, GET4, SUN1, FAM169BP, GAMT, DAZAP1, RPS15, REEP6, PCSK4, ADAMTSL5, C19orf25, MEX3D, MBD3, APC2, CNN2, DOT1L, CARD11, ERC1, ADAP1, AP3D1, MOB3A, ADAT3,
SCAMP4, EIF3B, ARHGAP45, ABCA7, LINC01002, ATP5F1D, MIDN, CIRBP-AS1, NDUFS7, PLXNA4, PLK5, UQCR11, R3HDM4, TMEM259, GRIN3B, WDR18, MISP, PALM, MIR4745, AZU1, PLPPR3, MIR3187, PTBP1, MUM1, MKNK2,
CSNK1G2-AS1, BTBD2, GPER1, POLR2E, DACH2, CIRBP, ELANE, CFD, PRTN3, MED16, POLRMT, HCN2, RNF126, FGF22, BSG, TLE2, CSNK1G2, NTRK3, ZNF592, SLC28A1, ACAN, ABHD17A, KLF16, NFIC, GPX4,
CBARP, MCTP2, GNA11, GZMM, CDC34, TPGS1, CIMAP1D, MADCAM1, KISS1R, REXO1, MIR1909, LOC100288123, PRSS57, C2CD4C, ARID3A, OR4F17, HLA-DRB5, FCGR1CP, TCF3, FSTL3, SLIT3, LINC00923, PLPP2, MIR4499, ARL10,
KIAA1191, NOP16, HIGD2A, MIR140, AKAP13, SPMAP2, FRMPD2B, MAD1L1, SIMC1, ONECUT3, NLRP2, C5orf24, DDX46, SLCO3A1, CRYL1, MIER2, STK11, IGF1R, TACR1, WWP2, GOLGA6L9, RPS17, ATP8B3, SBNO2, CHLSN,
LOC728554, PCSK6, OR5P2, SHC2, TP63, LOC645166, CCDC57, AGBL1, LOC642846, H2BC18
